Organism: Homo sapiens
Source: GeneSigDB
Tissue: Colon
Study organism: Human
Platform: Custom cDNA Array
Source paper: PMID 12917207, TableS51

Genes (41):
- CHD3 (chromodomain helicase DNA binding protein 3)
- CA1 (carbonic anhydrase 1)
- CYP20A1 (cytochrome P450 family 20 subfamily A member 1)
- CES2 (carboxylesterase 2)
- ARHGEF5 (Rho guanine nucleotide exchange factor 5)
- SMO (smoothened, frizzled class receptor)
- EIF5 (eukaryotic translation initiation factor 5)
- UBB (ubiquitin B)
- RPL6 (ribosomal protein L6)
- GPT (glutamic--pyruvic transaminase)
- ATP5PO (ATP synthase peripheral stalk subunit OSCP)
- MYH11 (myosin heavy chain 11)
- MICOS10 (mitochondrial contact site and cristae organizing system subunit 10)
- ARLN (allregulin)
- RNF44 (ring finger protein 44)
- HBS1L (HBS1 like translational GTPase)
- RBM38 (RNA binding motif protein 38)
- SIRT3 (sirtuin 3)
- TUB (TUB bipartite transcription factor)
- AREL1 (apoptosis resistant E3 ubiquitin protein ligase 1)
- PTPRU (protein tyrosine phosphatase receptor type U)
- UBE2C (ubiquitin conjugating enzyme E2 C)
- PRPF3 (pre-mRNA processing factor 3)
- HOXB13 (homeobox B13)
- LGALS8 (galectin 8)
- EIF4G1 (eukaryotic translation initiation factor 4 gamma 1)
- ZNF34 (zinc finger protein 34)
- HS3ST2 (heparan sulfate-glucosamine 3-sulfotransferase 2)
- YLPM1 (YLP motif containing 1)
- TNFSF13 (TNF superfamily member 13)
- VCAN (versican)
- TTC7A (tetratricopeptide repeat domain 7A)
- NUP54 (nucleoporin 54)
- PSEN1 (presenilin 1)
- PGM1 (phosphoglucomutase 1)
- PHLDA1 (pleckstrin homology like domain family A member 1)
- SQSTM1 (sequestosome 1)
- CST3 (cystatin C)
- CYP2J2 (cytochrome P450 family 2 subfamily J member 2)
- MAP2K1 (mitogen-activated protein kinase kinase 1)
- VILL (villin like)

Signature: Colon_Glebov03_87genes
SuppTable 5. 87 CCP genes expressed differentially in ascending versus descending fetal colon. 
